Disease: critical COVID-19
Species: Homo sapiens
Database: Rat Genome Database disease ontology annotations
Description: A COVID-19 that is characterized by the criteria for acute respiratory distress syndrome (ARDS), sepsis, septic shock, or other conditions that would normally require the provision of life sustaining therapies such as mechanical ventilation (invasive or non-invasive) or vasopressor therapy.
Identifier: DOID:0081012
Synonyms: critical COVID19; critical SARS-CoV-2 infection
Parent terms: is a COVID-19
Evidence codes: HEP high-throughput expression pattern; IAGP association of genotype and phenotype; IEP expression pattern

Genes annotated directly (2):
- FUT2 (fucosyltransferase 2 (H blood group)): HEP PMID:35255492; IAGP PMID:35255492
- TLR3 (toll like receptor 3): susceptibility, IEP PMID:38868379
